oxidoreductase activity, acting on peroxide as acceptor
Sus scrofa, Gene Ontology annotations

Catalysis of an oxidation-reduction (redox) reaction in which the peroxide group acts as a hydrogen or electron acceptor.

Identifier: GO:0016684
Parent terms: is a oxidoreductase activity
Child terms with annotated genes: peroxidase activity (39)
Aspect: molecular function
Evidence codes: IBA biological aspect of ancestor; IEA electronic annotation

Genes annotated directly (5):
- CAT (catalase): enables, IEA
- PXDN (peroxidasin): enables, IEA
- SESN1 (sestrin 1): enables, IBA
- SESN2 (sestrin 2): enables, IBA
- SESN3 (sestrin 3): enables, IBA

Further genes annotated to more specific terms (36):
A0A287ASH7, A0A8W4F7Q6, ALOX5AP, CLIC2, CP, CPHL1, DUOX1, DUOX2, EPX, GPX1, GPX2, GPX3, GPX4, GPX5, GPX6, GPX7, GPX8, GSTA1, GSTK1, LPO, LTC4S, MB, MGST1, MGST2, MPO,
PRDX1, PRDX2, PRDX3, PRDX4, PRDX5, PRDX6, PTGS1, PTGS2, TPO, TXNRD1, UPK3BL2
